# Nephron progenitor cell, Fetal kidney

Organism: Homo sapiens
Source: CellMarker 2.0
Tissue: Fetal kidney
Condition: normal

Marker genes (20):
- CKS2 (CDC28 protein kinase regulatory subunit 2): experiment (PMID 30789893)
- DNAJB1 (DnaJ heat shock protein family (Hsp40) member B1): experiment (PMID 30789893)
- NUSAP1 (nucleolar and spindle associated protein 1): experiment (PMID 30789893)
- MRPL18 (mitochondrial ribosomal protein L18): experiment (PMID 30789893)
- MDK (midkine): experiment (PMID 30789893)
- CITED1 (Cbp/p300 interacting transactivator with ED-rich tail 1): experiment (PMID 30789893)
- RSPO3 (R-spondin 3): experiment (PMID 30789893)
- PRXL2A (peroxiredoxin like 2A): reported as FAM213A; experiment (PMID 30789893)
- TMEM100 (transmembrane protein 100): experiment (PMID 30789893)
- CRABP2 (cellular retinoic acid binding protein 2): experiment (PMID 30789893)
- HAS2 (hyaluronan synthase 2): experiment (PMID 30789893)
- ZFAND2A (zinc finger AN1-type containing 2A): experiment (PMID 30789893)
- SIX2 (SIX homeobox 2): experiment (PMID 30789893)
- HSPA1A (heat shock protein family A (Hsp70) member 1A): experiment (PMID 30789893)
- CACYBP (calcyclin binding protein): experiment (PMID 30789893)
- CCNB2 (cyclin B2): experiment (PMID 30789893)
- CENPF (centromere protein F): experiment (PMID 30789893)
- HOXC6 (homeobox C6): experiment (PMID 30789893)
- HMGB2 (high mobility group box 2): experiment (PMID 30789893)
- NKAIN3 (sodium/potassium transporting ATPase interacting 3): experiment (PMID 30789893)

Papers: Single-cell transcriptomics reveals gene expression dynamics of human fetal kidney development. PLoS biology 2019 (PMID 30789893)
